Organism: Homo sapiens
Source: Enrichr library Rummagene transcription factors
Set type: gene sets mined from supplementary tables of open-access papers
Resource: https://rummagene.com/

Genes (82):
TP53, NANOGP8, NANOG, EIF1, PPARG, CCNB2, CCNA2, ERBB2, EWSR1, CCNE1, MAGOH, CDC25A, RPS10, CBX3, ESR1, E2F7, H2AC19, NOTCH3, TWIST1, FAP, CDT1, H2AC8, PGR, VIM, E2F4,
CCNE2, KRT8, MCM6, DNER, RBL2, RPL7, NOTCH1, ACTA2, RB1, CDKN1A, ALDH1A3, CD44, ABCG2, CDK2, DDIT3, GADD45A, CCNB1, TAF15, POU5F1, ITGA6, PCNA, HES2, CDK4, BCL2A1, DLL1,
H2AC4, CDK6, YWHAZ, RUNX1, CDH1, KRT18, FUS, GMNN, SAXO6, RBL1, CCND1, SNAI1, S100A4, HIF1A, MKI67, NANOGP1, HES1, SOX9, ID1, CD24, GAPDH, PA2G4, SOX2, CCND3, H2AJ,
EPCAM, FOSL1, SNAI2, MUC1, E2F1, POU5F1B, H2AC18

Gene set: PMC4719187-mmc6.xlsx-Identified SOM Groups-Unnamed 0 GRHL3
Study: PMC4719187
